Organism: Rattus norvegicus
Source: miEAA, miRTarBase mature

microRNAs (2):
rno-miR-23a-3p, rno-miR-500-3p

microRNA set: Gad1
